rod spherule
Homo sapiens, Gene Ontology annotations

A specialized neuron projection which is the site of synaptic transmission produced by retinal rod cells. Rod spherules are small round enlargements of the axon (3-5 micrometers diameter) or even extensions of the cell body.

Identifier: GO:0044317
Synonyms: rod cell spherule; rod photoreceptor spherule
Parent terms: is a neuron projection
Aspect: cellular component
Evidence codes: IEA electronic annotation

Genes annotated directly (1):
- MPP4 (MAGUK p55 scaffold protein 4): located in, IEA
